Phenotype: inviable after spore germination, without cell division, with elongated germ tube
Species: Schizosaccharomyces pombe
Database: PomBase single-locus phenotype annotations
Description: A phenotype in which a spore germinates to produce an elongated germ tube, but does not go on to form a viable dividing cell.
Identifier: FYPO:0002379
Synonyms: inviable germinated spore, without cell division, with elongated germ tube; lethal after spore germination, without cell division, with elongated germ tube
Parent terms: is a inviable after spore germination, without cell division, with abnormal germ tube morphology; is a inviable after spore germination with elongated germ tube; is a inviable after spore germination, without cell division, elongated cell
Child terms with annotated genes: inviable after spore germination, without cell division, with elongated, septated germ tube (2); inviable after spore germination, without cell division, with elongated, curved germ tube (3); inviable after spore germination with elongated germ tube and cell lysis (7); inviable after spore germination, without cell division, with branched, elongated germ tube (6); inviable after spore germination, without cell division, multinucleate cell with elongated germ tube (3); inviable after spore germination, without cell division, with swollen elongated germ tube (7); inviable after spore germination, without cell division, mononucleate cell with elongated germ tube (2)

Genes whose perturbation gives this phenotype (46):
- adk1 (adenylate kinase Adk1): adk1delta (deletion, microscopy) PMID:23697806
- alp6 (gamma tubulin complex GCP3 subunit Alp6): alp6delta (deletion, microscopy) PMID:23697806
- cdc13 (G2/M B-type cyclin Cdc13): cdc13-delta785-1599nt (partial_nucleotide_deletion, Not assayed or wild type, microscopy) PMID:2908246
- cdc2 (cyclin-dependent protein kinase Cdk1/Cdc2): cdc2delta (deletion, microscopy) PMID:3796591
- cdc20 (DNA polymerase epsilon catalytic subunit Cdc20): cdc20delta (deletion, microscopy) PMID:9356477; cdc20delta (deletion, microscopy) PMID:9605404
- cdc45 (DNA replication pre-initiation complex subunit Cdc45): cdc45delta (deletion, microscopy) PMID:23697806
- cdc6 (DNA-directed DNA polymerase delta Cdc6): cdc6::ura4+ (disruption, Null, microscopy) PMID:8367300
- cnd2 (condensin complex non-SMC subunit Cnd2): cnd2delta (deletion, microscopy) PMID:23697806
- cut14 (condensin complex SMC subunit Smc2): cut14delta (deletion, microscopy) PMID:23697806
- cut7 (kinesin-5 family plus-end directed microtubule motor, bimC subfamily Cut7): cut7delta (deletion, microscopy) PMID:23697806
- cut8 (nuclear proteasome tethering factor Cut8): cut8delta (deletion, microscopy) PMID:23697806
- cwf10 (GTPase Cwf10): cwf10delta (deletion, microscopy) PMID:23697806
- cwf26 (protein Cwf26): cwf26delta (deletion, microscopy) PMID:23697806
- dbp2 (DEAD-box ATP-dependent RNA helicase DBP2): dbp2delta (deletion, microscopy) PMID:23697806
- dbp8 (ATP-dependent RNA helicase Dbp8): dbp8delta (deletion, microscopy) PMID:23697806
- dea2 (adenine deaminase Dea2): dea2delta (deletion, microscopy) PMID:23697806
- gtb1 (gamma-tubulin): gtb1delta (deletion, microscopy) PMID:1770000
- kms2 (protein Kms2): kms2delta (deletion, microscopy) PMID:23697806
- mcm2 (MCM DNA helicase complex subunit Mcm2): mcm2delta (deletion, microscopy) PMID:23697806
- mra1 (18S rRNA pseudouridine methyltransferase Mra1): mra1delta (deletion, microscopy) PMID:23697806
- mrd1 (RNA-binding protein Mrd1): mrd1delta (deletion, microscopy) PMID:23697806
- mug135 (protein mug135): tdk1delta (deletion, microscopy) PMID:23697806
- nan1 (U3 snoRNP-associated protein Nan1): nan1delta (deletion, microscopy) PMID:23697806
- ntr2 (spliceosome complex disassembly protein Ntr2): ntr2delta (deletion, microscopy) PMID:23697806
- nuf2 (protein Nuf2): nuf2delta (deletion, microscopy) PMID:23697806
- pdb1 (pyruvate dehydrogenase e1 component beta subunit Pdb1): pdb1delta (deletion, microscopy) PMID:23697806
- peg1 (CLASP family microtubule-associated protein): peg1delta (deletion, microscopy) PMID:23697806
- pol1 (DNA-directed DNA polymerase alpha catalytic subunit POL1): pol1::ura4+ (disruption, Null, microscopy) PMID:8367300
- prp11 (ATP-dependent RNA helicase Prp11): prp11delta (deletion, microscopy) PMID:23697806
- prp28 (U5 snRNP-associated protein Prp28): prp28delta (deletion, microscopy) PMID:23697806
- psm1 (cohesin subunit Psm1): psm1delta (deletion, microscopy) PMID:23697806
- res1 (MBF transcription factor complex subunit Res1): res1delta (deletion, microscopy) PMID:7916653
- rib1 (GTP cyclohydrolase): rib1delta (deletion, microscopy) PMID:23697806
- rpb10 (DNA-directed RNA polymerase subunit Rpb10): rpb10delta (deletion, microscopy) PMID:23697806
- rpn11 (proteasome regulatory particle lid subunit RPN11): rpn11delta (deletion, microscopy) PMID:23697806
- rpn6 (proteasome regulatory subunit Rpn6): rpn6delta (deletion, microscopy) PMID:23697806
- rrp40 (exosome subunit Rrp40): rrp40delta (deletion, microscopy) PMID:23697806
- rrp46 (exosome subunit Rrp46): rrp46delta (deletion, microscopy) PMID:23697806
- rtr1 (RNA polymerase II CTD phosphatase Rtr1): rtr1delta (deletion, microscopy) PMID:23697806
- sap49 (U2 snRNP-associated RNA-binding protein Sap49): sap49delta (deletion, microscopy) PMID:23697806
- sgd1 (ribosome small subunit biogenesis protein): sgd1delta (deletion, microscopy) PMID:23697806
- sof1 (U3 snoRNP-associated protein Sof1): sof1delta (deletion, microscopy) PMID:23697806
- spp2 (DNA primase large subunit Spp2): spp2-8 (unknown, Not assayed or wild type, microscopy) PMID:11027257
- tel2 (TTT co-chaperone complex LRR repeat subunit Tel2): tel2delta (deletion, microscopy) PMID:17189249
- tsr1 (ribosome biogenesis protein Tsr1): tsr1delta (deletion, microscopy) PMID:23697806
- utp10 (U3 snoRNP-associated protein Utp10): utp10delta (deletion, microscopy) PMID:23697806

Further genes annotated to more specific terms (22):
bgs1 byr4 cdc12 cdc14 cdc22 cdc7 etd1 mob1 myo2 plo1 rad15 rng2 rng3 rpb3 rrn5 sbg1 sid2 spf30 spg1 ssr2 tfb1 tfg1
